GO0035067 negative regulation of histone acetylation
Mus musculus, miEAA, miRWalk GO mature

microRNAs (10):
- mmu-mir-132
- mmu-miR-223-3p
- mmu-miR-136-5p
- mmu-miR-149-5p
- mmu-miR-324-3p
- mmu-miR-30e-5p
- mmu-miR-181a-5p
- mmu-miR-362-5p
- mmu-miR-7b-5p
- mmu-miR-132-3p
